Organism: Homo sapiens
Source: Harmonizome dataset GO Biological Process Annotations
Set type: biological process
Association: gene-biological process associations from curated gene annotations
Measurement: association by literature curation

Genes (31):
- C2CD4A (C2 calcium dependent domain containing 4A)
- C2CD4B (C2 calcium dependent domain containing 4B)
- CACNA1A (calcium voltage-gated channel subunit alpha1 A)
- DOC2A (double C2 domain alpha)
- DOC2B (double C2 domain beta)
- RIMS1 (regulating synaptic membrane exocytosis 1)
- RIMS2 (regulating synaptic membrane exocytosis 2)
- RPH3A (rabphilin 3A)
- RPH3AL (rabphilin 3A like (without C2 domains))
- SYT1 (synaptotagmin 1)
- SYT10 (synaptotagmin 10)
- SYT11 (synaptotagmin 11)
- SYT12 (synaptotagmin 12)
- SYT13 (synaptotagmin 13)
- SYT14 (synaptotagmin 14)
- SYT16 (synaptotagmin 16)
- SYT17 (synaptotagmin 17)
- SYT2 (synaptotagmin 2)
- SYT3 (synaptotagmin 3)
- SYT4 (synaptotagmin 4)
- SYT5 (synaptotagmin 5)
- SYT6 (synaptotagmin 6)
- SYT7 (synaptotagmin 7)
- SYT8 (synaptotagmin 8)
- SYT9 (synaptotagmin 9)
- SYTL1 (synaptotagmin like 1)
- SYTL2 (synaptotagmin like 2)
- SYTL3 (synaptotagmin like 3)
- SYTL4 (synaptotagmin like 4)
- SYTL5 (synaptotagmin like 5)
- TC2N (tandem C2 domains, nuclear)

Gene set: calcium ion-dependent exocytosis of neurotransmitter
The release of a neurotransmitter into the synaptic cleft, where the release step is dependent on the presence of calcium ions (Ca2+). The neurotransmitter is contained within a membrane-bounded vesicle, and is released by fusion of the vesicle with the presynaptic plasma membrane of a nerve cell. (Gene Ontology, GO_0048791)
Link: http://amigo.geneontology.org/amigo/term/GO:0048791
